# WhiB7 iModulon

Organism: Mycobacterium tuberculosis H37Rv
Source: iModulonDB, dataset modulome
Method: independent component analysis of an RNA expression compendium
Expression variance explained: 0.38%

Member genes:
- Rv0263c: hypothetical protein [Amino acid transport and metabolism]
- Rv1257c: oxidoreductase [Energy production and conversion]
- Rv1258c: multidrug-efflux transporter [Carbohydrate transport and metabolism]
- erm(37) (Rv1988): 23S rRNA (adenine(2058)-N(6))-methyltransferase Erm(37) [Translation, ribosomal structure and biogenesis]
- Rv2415c: hypothetical protein [Replication, recombination and repair]
- eis (Rv2416c): enhanced intracellular survival protein [Function unknown]
- hflX (Rv2725c): GTP-binding protein HflX [Function unknown]
- whiB7 (Rv3197A): transcriptional regulator WhiB7 [Transcription]

Regulator: whiB7
Function: Transcription factor that connects systems for redox homeostasis and antibiotic resistance
Category: Antibiotic
Overlap with the known regulon: precision 67%, recall 75%
